# MAPK11 (mitogen-activated protein kinase 11)

Organism: Homo sapiens
Source: KEA3, Cheng.PPI library
Content: binding partners compiled by Cheng and colleagues

Interacting proteins (22):
- EEF2K (eukaryotic elongation factor 2 kinase)
- CCND1 (cyclin D1)
- POLR3D (RNA polymerase III subunit D)
- ELK4 (ETS transcription factor ELK4)
- BCL2 (BCL2 apoptosis regulator)
- PML (PML nuclear body scaffold)
- DUSP10 (dual specificity phosphatase 10)
- ELK1 (ETS transcription factor ELK1)
- ATF2 (activating transcription factor 2)
- ZNHIT1 (zinc finger HIT-type containing 1)
- SOCS3 (suppressor of cytokine signaling 3)
- MAPKAPK3 (MAPK activated protein kinase 3)
- CPNE6 (copine 6)
- MAPK14 (mitogen-activated protein kinase 14)
- RPS6KA5 (ribosomal protein S6 kinase A5)
- C9orf78 (chromosome 9 open reading frame 78)
- TAB1 (TGF-beta activated kinase 1 (MAP3K7) binding protein 1)
- HDAC3 (histone deacetylase 3)
- MBP (myelin basic protein)
- TP53 (tumor protein p53)
- DUSP16 (dual specificity phosphatase 16)
- ESR2 (estrogen receptor 2)
